Organism: Homo sapiens
Source: Harmonizome dataset Klijn et al., Nat. Biotechnol., 2015 Cell Line Gene Expression Profiles
Set type: cell line
Association: gene-cell line associations by differential expression of gene across cell lines
Measurement: gene expression by RNA-seq

High expression (551):
LOC100130705, BEND7, KCP, PROSER2, LOC100129034, PDZK1, UGCG, LOC100130987, PAPLN, HOXA5, PLEKHA2, EBF4, TBC1D12, ARL4C, ITM2B, CREB5, DNAI4, HOXA3, STAT1, RHBDF2, TP53BP2, ACTR3C, NEK6, TMEM51, TLCD4-RWDD3,
DUSP10, NMT2, RNF213, YBX1, LOC100294362, ADAP2, MACF1, ALPK3, AK4, TMEM69, LRRC37A3, TSC22D2, LEPROT, ALDH3B1, TLCD4, NR2F2, MYBL1, AATF, UACA, MMP24, FAM171A1, SEPTIN8, BCLAF3, HOXA-AS3, LOC100507487,
SKAP2, GLS, DNM1, ROR1, USP36, HECTD3, ITPA, JAK1, TMEM9, SNIP1, THSD1, DNAJC25, GJC1, MACROD2, PROSER2-AS1, PARS2, TESMIN, CCDC93, OSBPL9, LRRC61, UNC5CL, DNAJC25-GNG10, EFCAB14, PEX14, NAT9,
TMEM35B, PFKP, SVIL, URM1, TRIM47, PFDN1, SCMH1, TRIM56, AUH, MAGOH, PIP4K2A, MIR4461, SHMT1, UPF2, FNIP1, ERMAP, L3MBTL1, GALK1, MICU1, PTPN14, HABP4, COL4A2, SAP30BP, HMGCR, MRPL37,
PGRMC2, RNF220, FHAD1, PXMP2, IDI2-AS1, GTF2IRD1, SEMA6A, TRAPPC3, MLLT10, MIR1915HG, DND1, RECQL5, MKLN1, EFCAB13, LFNG, LARP4B, TMUB2, LINC01963, ANKS6, TRIM66, WWC1, GCNT1, TBC1D2, RASAL2, FHOD3,
AHCYL1, SLC35A4, KAZN, YBX2, PFKFB3, NUP85, RWDD3, B4GALT2, NT5C, RASA1, IGFBP7, CCDC17, CCNH, MIER1, TMEM94, LEPR, SLC25A23, LAMA2, CDC14B, BIVM, EXOC7, TXNDC12, SKIDA1, GARNL3, JCAD,
CFAP126, ADPRS, PTPRF, ZMYND11, MTCL1, WIPF2, NDUFS5, BIN1, MRPS7, SGSH, POMT1, TMEM250, C8orf44, MAP3K21, CRLS1, ABCC4, TRIM45, CLCF1, AKR1B1, OPTN, EXT1, PPME1, UNK, TCTN2, GNG10,
NDST1, TEPSIN, MRPS15, IGDCC4, TSC1, SLC41A2, THRAP3, B3GNT4, PRKCA, CAMKK1, NINL, WDR37, MIR186, PSD3, MT-CO1, USP24, GHDC, DNAAF9, CIZ1, HSPB6, SLC9D1, ZACN, SEMA4D, KCNQ1OT1, LOC653160,
LMAN2, SRSF11, F2R, KCTD2, MAP7D2, PRPF18, NBPF14, SZT2, PCED1A, ELOVL1, KIN, KLF6, DCBLD2, PPP1R26, PAX8, PPM1J, KANSL1, PML, ZRANB2, ASTN2, ZFP36L1, POLK, ECPAS, NUAK2, CAMK2N2,
SYCE1L, PGM1, CSPP1, RPL35, UXS1, CNKSR3, TNIK, WARS2, PTPN3, SPTLC1, ADAM9, PARD3, NOTCH2, CTTNBP2NL, LRRC75B, MDGA1, GGA3, GTF2I, ZNF783, STAT4, MXRA7, FOSL2, S100A2, CC2D1B, AMIGO2,
PARD6B, WBP2, MCTP1, PDK2, DHDH, ARMC7, MKNK1, MGAT4B, FLJ45513, FUBP3, RHBDL2, COMMD4, PPIA, PRICKLE1, CTTN, LRRC41, EPS8L2, IDI1, LOC100289230, TEN1-CDK3, RAB3B, ATP5F1C, CXXC5, SYT12, HIP1R,
USP40, RNASET2, CAMK1, NHS, ZNF691, DHCR24, MTNAP1, NFKBIZ, CARMIL1, HYI, PRDX1, MYLK-AS1, NPEPPS, LYPD1, RASGRP1, MXRA8, ASPHD1, TRIM32, ADGRG1, PSAP, YJEFN3, MOSPD3, PABPC4, EPHA10, MYO15B,
MPC2, IER5L, RASL10B, SEPTIN2, SLC26A11, MYLK, PPM1N, ABCA1, TM2D2, IMPA2, MATN2, MTMR10, SLC26A2, GPR39, TGFA, ZNF608, WNT2B, LOC100287049, MED22, PPIP5K2, RGS11, FOXJ3, MPL, MALT1, ERI3,
TPM1, RNF224, MYSM1, JADE1, SRGAP1, QNG1, DMAP1, GNG12, CDCA8, TMSB4X, MKNK1-AS1, FRMD4B, EIF4EBP3, PCNX2, LOC100130331, CYFIP1, MIR1229, GAA, CAP1, PECR, ELFN2, BCL2L11, SMARCD3, VCPIP1, FADD,
ZNF395, RSU1, TMEM245, CES2, RAB14, RPS15AP10, CRYZ, INPP5E, DYSF, HSPB1, ARHGEF28, JMJD6, LOC100506459, LINC01004, LAT, BTBD19, PPP6R3, TFPI, VPS13A, CLCN6, ZNF830, NMT1, HSPA12A, AIG1, DDX31,
CPM, TPCN2, SIRPA, EHHADH, BMP1, TJP1, POU5F1, GPR108, MT-ATP8, SLC25A24, RN7SL1, TNFSF9, NEAT1, DENND1A, MAP3K14, YPEL2, GPBP1L1, TGOLN2, IRF5, LGMN, AGPAT4, DPH2, PPP1CA, UBOX5, TMEM185B,
HSDL2, KTI12, SEC61A2, SNHG17, PRXL2C, LIMK1, TCEA3, MNMIP1, CFLAR, PAQR6, ACLY, MTF1, SPON2, MRPL22, SLC38A12, CSF1, SPOCK1, CACNB1, CD276, ZMAT2, RRN3P3, CAV2, NFYC-AS1, KANSL1L, SLC34A3,
PITPNM1, TSC22D1-AS1, FBXW5, SLC35D2, DNAJC22, PARP4, TEN1, SGK2, TBC1D13, LOC100270804, MKLN1-AS, H3-5, EFNA5, SEPTIN9, CAPG, NDUFS8, TRIM65, ATP8B3, LACTB, GJA9-MYCBP, GRN, RAB29, MAPKAPK3, TPSG1, NDUFA2,
ANXA4, LRRC40, CTSH, F2RL1, ITGB8, SLC75A1, GAS6, PTBP3, RB1, C5orf15, CERT1, SNORD89, SH2D5, KNDC1, TOM1L1, MEAF6, ABCC3, ITGA3, CMTM1, MPZL1, UBIAD1, NRN1L, PON2, H6PD, TUT4,
CYBA, SLC48A1, RPS23, COA3, RBPMS, B4GALNT4, ATP2A1, SPDL1, MAP3K15, GJA9, PAM, APOL1, ALOX12, CSTF3, ATP5PD, RPL22L1, NSUN4, PITPNM3, TSPAN18, TCERG1, IGSF3, STMN3, HELZ, EEF1A2, ABCC6,
AGTRAP, RAD9A, MYCBP, MTHFR, TTC39A, SLC6A6, SERBP1, RNF149, XPC, SLC2A4RG, PTPN13, CDC20, RPL38, OBSCN, LOC100506746, ARHGAP29, FAM120A, LOXL2, RGS14, PDGFC, LOC100093631, PHPT1, CGNL1, TUBB4A, ACACA,
ABHD12, PGS1, ENO1, NME2, CEACAM19, RAB42, ACO1, TMED5, TMEM222, TRUB2, NT5C3B, DCAF7, AGBL5, LOC100506257, TCEANC2, PNKD, ARMC9, RAD50, SEC14L1, TRIM6, TTC4, EXOSC10, AFF1, CASTOR3P, NUDT5,
AFAP1L2

Low expression (806):
ZNF283, RPA2, MED18, ZNF431, HTATSF1, PRELID3B, FDXACB1, ZNF430, PANK4, RBM23, CSTF2T, KBTBD7, SH3PXD2A, DHRS2, YBEY, ZNF548, ARCN1, PTS, UBR7, LRRK1, FDX1, ZNF221, HMBS, SRPRA, VPS29,
TRAPPC4, ZNF350, CEP104, NPAT, ZNF714, CDCA7L, SORT1, PLXNA3, SCIMP, C2CD2L, LOC100652768, CWF19L2, ZNF614, TMEM168, ZNF514, HYOU1, ATG3, TINCR, NPL, TRAPPC13, AKR7L, ZNF100, SIRAL1, RALGAPA1, C1orf174,
ZNF223, ZNF765, CD72, ZPR1, KIAA0319, CIDEC, RNF14, C5orf22, UBE4A, ALG9, HMGA1, COQ6, GINS3, EMC10, ASAH2B, AASDHPPT, POLR2F, ZW10, ZNF493, PRKAR2A-AS1, MRPL20, SLC35A5, POLE2, THAP7-AS1, GARIN5A,
USP6, ZNF615, SAR1B, MOCS2, ZNF772, ZNF836, BUD13, POLA2, SLC27A5, MIR3656, TMOD2, ZNF202, ZNF586, UBE2J2, ZDHHC4, HSD17B6, RANBP9, CUL5, LENG1, DHX29, PRKD3, GNB1, UBE2S, SIDT2, ZNF780B,
CLGN, POLR3B, HSD17B12, DPAGT1, PARP2, NAA38, PIGP, PUSL1, NUDT2, LOC148413, PPP2R1B, ZNF416, TBC1D7, KPTN, CIDECP1, CAMLG, ULK2, SLC35E2B, DLAT, ADAMTSL5, LRTM3, ZNF565, NSD1, CASP9, SLC30A5,
HNRNPUL2-BSCL2, SNX18, SLIT1, FAM174B, FXYD5, ENKD1, ANK3, NCOA7, RER1, CCDC81, C9orf72, INTS11, ICMT, SSU72, ZNF268, DNAJC15, BRMS1L, DLL3, TMEM216, LRRC47, PRMT5-AS1, ICAM5, MARS1, COLGALT2, LINC01128,
LOC100293044, BNIP1, HEATR5A, ZNF671, NKAP, DPP7, CENATAC, RBMXL1, ALKBH8, ETFDH, TTN, PRDX2, PLGRKT, METTL18, SLC35E2A, PCDHB9, KAZALD1, ARHGEF26, PGF, ATAD3C, NFATC2, BORCS5, TMEM107, DDX10, CLCN5,
SLC25A17, SHBG, ATG4A, TPRG1L, NCAPD3, ZNF140, TBCCD1, LY6G5C, RWDD2B, RAB30, QTMAN, SLC46A3, TMEM218, C11orf71, ZNF551, TMEM126A, RAPGEF4, VPS26B, PITHD1, IPO5P1, EPM2A, CHD1L, LYRM7, VAMP2, ACP7,
ANKRD54, DCPS, EI24, HINT3, TRIM59, CFAP58, LOC100288778, ING2, ZBTB35, RTRAF, ZNF813, PUS3, UBB, FOXRED1, MCUR1, RNF214, CCDC107, SUMO3, KBTBD3, ZNF689, FAM43A, TRIB2, TMEM59L, THAP7, ZNF22-AS1,
SLC12A2, TVP23A, ZNF341, CEP135, PAFAH1B2, GCFC2, HNRNPUL2, ZNF681, ZNF180, LRRC57, EMILIN2, DDIAS, VPS11, ZNF805, EID2, CDK11B, CEP57L1, SDHAF3, LRR1, ZSCAN32, PIGY, MBIP, BMERB1, FUT1, PQBP1,
SPTSSA, USP28, CHEK2, ADCK1, LOC100507462, CPLANE2, ANKRD42, DCUN1D5, LRRC74BNL, TIAM1, ZFP69B, PLPP1, REPS1, ATP5MG, NOC2L, SNORA41, MED19, TIMM8B, UPK2, SH3BGR, UBE2M, KLHDC2, ZNF22, USF3, SKI,
SMIM13, PELO, ARV1, BOLA2, DNAJC16, CCDC171, HNRNPAB, MBNL3, FMN1, CCDC13, GTF2E2, USP7, VBP1, RGS16, CILK1, MRPL36, ZNF738, USP48, UBE2J1, BAK1, MSMP, SCYL2, ZNRD2, ZNF584, SRSF8,
ZNF354A, TTN-AS1, TAF1B, DDX6, SNORD4B, ALDH1A3, SRD5A3, SLC25A51, DNAJB11, MYO18A, GPBP1, SLC25A11, OSBPL11, BMS1P20, CCDC15, CLTB, RMND5B, ARSB, ADORA2B, RABEP2, APEX2, SEC24A, DYRK1A, PPP2CA, SLC25A5,
ETF1, A1BG-AS1, CDK11A, CGRRF1, LYSET, POLR2C, MCM3AP, PPTC7, FZD3, CPT1C, CPTP, GCOM1, IQCC, C6orf136, MIER3, ADGRG4, PDXP, ERVK3-1, CYB5R2, LHPP, GTF2A1, MRPS30, ENTPD5, POLR3K, HIKESHI,
PUS10, BMP4, PREB, ROCK1P1, CALM1, FYRD1, ACAD8, LIN7C, PLEKHA3, ACTR6, ALKBH5, SRRD, PLCH2, MYNN, SLC43A1, INPP4A, LIN52, HERC5, C21orf91, DOC2A, NSUN3, RBMX2, NKPD1, TEX30, CACNA1C,
GALNT6, SLC25A20, MTHFD2, GTPBP8, DEPTOR, LARGE2, UQCC2, NUDT4, RRM2, RIOK1, PRDM10, SLC25A14, MPV17L2, CNIH1, CYBRD1, KLC1, PKNOX1, REXO2, SKP1, ENTPD1, WARS1, NDUFA6-DT, VIPAS39, TAGLN, FIGNL1,
TUBE1, AP4E1, ITPK1, ST6GAL1, CPEB4, RPUSD4, SUSD6, ZNF227, ZNF69, RAD51B, PRDM10-DT, HDIP1, CHST6, TERF2IP, FANCE, SYNGR1, SLC25A27, AGMAT, FBXO33, CHADL, KCTD5, CRELD2, PDE8B, AMN1, WDR25,
ALG1L1P, DFFB, RNF41, WIPF1, LOC646778, SCPEP1, CHN2, TMEM220, RBM45, DCLRE1A, FNTB, SF3B2, CD14, FANCM, LTBP1, CATIP, NOMO3, ADI1, ZNF439, ZNF550, OXNAD1, DEF6, DDI2, RCOR1, FBXO42,
TRAPPC6B, LCOR, LOC100652894, CSGALNACT2, PRMT5, PIGH, GRAMD1B, ARHGAP18, H2AJ, C21orf91-OT1, TENT5C, NQO2, NDUFAF4, LOC100132272, PCDH12, DNAH2, ZNF497, CPSF2, TSPYL2, ZNF726, ARMC5, NPHP4, STK38L, BOC, ACAP2,
CYB5D1, DHRS4L2, IL11RA, SNORD83B, LOC100506730, NRXN2, MCM3AP-AS1, CENPK, NFRKB, C2, VCP, CHEK1, ATG10, SYVN1, ZNF410, CFD, CTHRC1, UFD1, HSCB, ZNF304, YARS1, SIK2, INMT-MINDY4, CDC45, TENT5B,
TLCD3B, TAF11, AP3M2, FNDC5, TCP10L, ZNF624, GSTP1, CCNQ, MINDY4, ERCC4, THAP5, MBD4, MTREX, MPIG6B, TIRAP, POP4, CRACD, EOLA1, ACVR1C, PYCARD, SRGAP3, NKAPD1, ATG4D, APOO, ZNG1E,
ZBED8, SNORA3A, RASIP1, ZNG1A, PPP1R8, ERCC8, COQ3, STX5, GLTP, LCMT1, ARHGAP44, CHAC1, PDE4DIP, EIF5, WDR89, SIPA1L1, SLC25A28, TRAFD1, GOLPH3, NDUFAB1, TINF2, LOC339666, IFT172, JAK2, SLC25A45,
ARL15, C11orf65, MRPS6, HAUS5, DROSHA, SCOC, IFT46, SEC24D, TAF7, PNRC2, RCAN1, PRKAR2A, CCSAP, SPIN2A, ZSCAN5B, NEK7, ZFP69, CDH3, ATP1B3, BPGM, ATP2A2, KLHL42, ZNF200, DIMT1, CWC27,
MEIS1, SIDT1, ZNF318, APTX, SDHB, MMADHC, ARHGEF39, CARS1, ZNF530, GSTM1, ACOT7, TOMM20L, RAD9B, ALKBH1, SLC7A8, ENTPD1-AS1, FAAP20, EXOC5, MAPK6, CHD5, SNU13, TMC5, PSMC4, ZNF543, SPECC1L,
PAF1, WNT5B, TCF4, ZSWIM5, RABGGTA, TRIM23, TRMT2B, PDHX, INTS15, PEX39, RNU7-1, RSPH9, LINC00471, MECR, PSMD10, ZNF18, VAMP7, ATAD3A, CEP128, SLC38A5, PYROXD1, RGL1, XPNPEP1, IGFBP2, SMIM29,
KLHDC1, AUNIP, OSGEP, ZFAND4, RBM7, TRMT2A, ABCC10, CHURC1-FNTB, ZNF460, RXYLT1, TTC1, ALDOC, C1orf159, DPF2, LINC01547, MYBPC3, TSLIG1, POC1B, NTHL1, MRE11, DTD2, KDM6B, HERC3, HP11026, MTA2,
POLR2M, RPGR, MON1A, MNAT1, ANO1, PYCARD-AS1, HAPSTR1, ZNF616, MTFR1L, NADK, CIAPIN1, ZNF324, TIMM9, THTPA, POLR2I, SATB1, PSTPIP1, TFPT, GMPPB, SUGT1P3, LOC554206, IKZF4, ZNF675, PSMA3, ST3GAL4,
AHSA1, SATL1, WRAP73, SDF2L1, SEPTIN6, SNORD18C, NEDD1, TFIP11, AURKAIP1, HLA-DOB, USP16, ZNF704, UBR1, SPICE1, C5orf34, ANKRD49, FKBPL, MTCH2, TP53I11, SCFD1, TCEAL8, FEZ1, WNK1, SPAG5-AS1, ZNF559,
STIM2, LOC100289097, HAUS7, TNFRSF18, TBCB, WDR44, NRDE2, PWP2, ACAA2, ZNF45, ZNF567, FANCG, NOX1, PDCD2L, ERMARD, CCDC121, POLR3H, PSMC6, ZNF184, KRABD5, HARBI1, ATAD3B, ELAPOR2, ZCRB1, PLAG1,
TRNAU1AP, PSME4, B4GALT4, BSCL2, SDHD, EIF2S1, ZNF611, TMEM164, NR4A2, PGBD2, MIS18A, DOCK4, CACNA1I, CCDC90B, ARNT2, CFDP1, FAM234B, LOC390937, TBCA, ARL6, ZNF211, PSMD7, EEF1E1, COX17, BRME1,
URB1-DT, PRRC1, SLC9A1, PLEKHG2, ARSK, LSM2, TBK1, SLC7A11-AS1, SNORD118, ANAPC5, ADAT1, GMEB1, TFAP2C, SDHAF1, PSMB5, RNF113A, STT3A, PELI2, XBP1, DDX24, B3GALT4, TMED10, ICE2, CDPF1, CENPV,
HACE1, ATM, RNF34, EGFL7, TRAF3, ZNF230, KIF5B, COL5A3, EIF4G3, NDUFB10, INTS10, VWA1, PIP4P1, LOC100506544, ESS2, CEP295, MORC3, DRG1, CBLN3, ZNF302, VCPKMT, ZNF639, ESR2, FAM86JP, NHLRC2,
SNURF, RNF26, MTM1, NFYA, PRKAR2B, VIPR1

Set: TK-10
TK-10 was derived from a specimen of primary RCC obtained following a left radical nephrectomy in a 43-year-old male on August 21, 1980. (BRENDA Tissue and Enzyme Source Ontology, BTO_0004283)
